Gene list: Abnormal Chiasmata Formation MP:0008966
Species: Mus musculus
Database: Enrichr library MGI Mammalian Phenotype Level 4 2024
Set type: genes associated with a phenotype
Resource: http://www.informatics.jax.org/

Genes (14):
- Brip1 (BRCA1 interacting protein C-terminal helicase 1)
- Brme1 (break repair meiotic recombinase recruitment factor 1)
- C14ORF39
- Exo1 (exonuclease 1)
- Hormad1 (HORMA domain containing 1)
- Hormad2 (HORMA domain containing 2)
- Mlh1 (mutL homolog 1)
- PRDM7
- Spdya (speedy/RINGO cell cycle regulator family, member A)
- Tcfl5 (transcription factor-like 5 (basic helix-loop-helix))
- Tex12 (testis expressed 12)
- Tex19.1 (testis expressed gene 19.1)
- Trip13 (thyroid hormone receptor interactor 13)
- Ube2b (ubiquitin-conjugating enzyme E2B)
